congestive heart failure
Homo sapiens, Alliance of Genome Resources disease annotations

A heart disease that is characterized by any structural or functional cardiac disorder that impairs the ability of the heart to fill with or pump a sufficient amount of blood throughout the body.

Identifier: DOID:6000
Synonyms: Cardiac Failure; CHF; congestive cardiac failure; congestive heart disease; Heart Decompensation; Heart Failure
Parent terms: is a heart disease
Child terms with annotated genes: cardiac arrest (19); Cor pulmonale (24); Ventricular Dysfunction (12); systolic heart failure (2); diastolic heart failure (2)
Evidence codes: IAGP association of genotype and phenotype; IDA direct assay; IEA electronic annotation; IEP expression pattern; IMP mutant phenotype

Associated genes (249):
- ACAN (aggrecan): marker via orthology, IEA based on Acan (Rno)
- ACE: implicated via orthology, IEA based on Ace (Rno)
- ACE2: implicated via orthology, IEA based on Ace2 (Mmu) | marker, IEP PMID:32227090
- ADAM17: marker via orthology, IEA based on Adam17 (Rno)
- ADIPOQ: marker, IEP PMID:22032915; IEP PMID:18192035
- ADM (adrenomedullin): implicated via orthology, IEA based on Adm (Rno)
- ADORA1: implicated, IMP PMID:21388992
- ADRA2C: implicated, IAGP PMID:12374873
- ADRB1: implicated via orthology, IEA based on Adrb1 (Rno) | implicated, IAGP PMID:14502278
- ADRB2: implicated via orthology, IEA based on Adrb2 (Rno)
- ADRB3: marker, IEP PMID:11273992 | marker via orthology, IEA based on Adrb3 (Rno)
- AGER (advanced glycosylation end-product specific receptor): marker, IEP PMID:20685687
- AGT: marker via orthology, IEA based on Agt (Rno) | marker, IEP PMID:24465706 | implicated, IAGP PMID:17145981
- AGTR1: implicated via orthology, IEA based on Agtr1a (Rno)
- AGTR2: marker via orthology, IEA based on Agtr2 (Rno)
- AGXT2: implicated, IAGP PMID:27423328
- ALB: marker, IEP PMID:22158777
- ALOX12: marker via orthology, IEA based on Alox12 (Rno)
- ALOX15: marker via orthology, IEA based on Alox15 (Rno)
- AMPD1: implicated, IAGP PMID:10086964; IAGP PMID:15135700
- ANKRD23: marker, IEP PMID:15238456
- AOC3: marker, IEP PMID:11052858
- APLN: implicated via orthology, IEA based on Apln (Rno) | marker, IEP PMID:16263185
- APOA1: marker, IEP PMID:17517342
- APOE: implicated, IAGP PMID:9787187
- ARRB1: implicated via orthology, IEA based on Arrb1 (Rno)
- ATP2A2: implicated via orthology, IEA based on Atp2a2 (Rno)
- BAX: marker via orthology, IEA based on Bax (Rno)
- BCL2: marker via orthology, IEA based on Bcl2 (Rno)
- BCYRN1: marker, IEP PMID:27317124
- BECN1: marker via orthology, IEA based on Becn1 (Rno)
- BIRC5: marker via orthology, IEA based on Birc5 (Rno)
- BNIP3: implicated via orthology, IEA based on Bnip3 (Rno)
- CALR: implicated via orthology, IEA based on Calr (Mmu)
- CAMK2D: implicated via orthology, IEA based on Camk2d (Rno)
- CASP1: marker, IEP PMID:17303764
- CASP12: marker via orthology, IEA based on Casp12 (Rno)
- CASP3: marker via orthology, IEA based on Casp3 (Rno)
- CASQ2: marker via orthology, IEA based on Casq2 (Rno)
- CAT: marker, IEP PMID:10618301
- CBL: marker, IEP PMID:24583314 | implicated, IAGP PMID:33779075
- CCL2: marker via orthology, IEA based on Ccl2 (Rno)
- CCN1: marker, IEP PMID:30045012
- CCR2: implicated, IAGP PMID:12719858
- CD40LG: marker, IEP PMID:15716285
- CDK9: marker, IEP PMID:15297879
- CDKN2B-AS1 (CDKN2B and CDKN2A antisense cis and trans regulatory RNA 1): marker, IEP PMID:27317124
- CFLAR: marker, IEP PMID:11033112
- CHEK2: marker, IEP PMID:12702777
- CHI3L1: marker, IEP PMID:19961288
- CHRM4: marker via orthology, IEA based on Chrm4 (Rno)
- CHRNA4: marker via orthology, IEA based on Chrna4 (Rno)
- CORIN: marker via orthology, IEA based on Corin (Rno)
- CREB1: implicated via orthology, IEA based on Creb1 (Rno)
- CS: implicated via orthology, IEA based on Cs (Rno)
- CSRP3: implicated via orthology, IEA based on Csrp3 (Mmu)
- CST3: marker, IEP PMID:19539088
- CX3CR1: marker via orthology, IEA based on Cx3cr1 (Rno)
- CXCL1: marker via orthology, IEA based on Cxcl1 (Rno)
- CXCL2: marker via orthology, IEA based on Cxcl1 (Rno)
- CXCL3: marker via orthology, IEA based on Cxcl1 (Rno)
- CXCR4: implicated via orthology, IEA based on Cxcr4 (Mmu)
- CYP11B1: marker via orthology, IEA based on Cyp11b2 (Rno)
- CYP1A2: marker via orthology, IEA based on Cyp1a2 (Rno)
- CYP4F8: marker via orthology, IEA based on Cyp4f5 (Rno)
- DDR1: marker via orthology, IEA based on Ddr1 (Rno)
- DIO3: marker via orthology, IEA based on Dio3 (Rno)
- DMD: implicated via orthology, IEA based on Dmd (Rno)
- DNMT1: marker via orthology, IEA based on Dnmt1 (Rno)
- DYNLL1: marker via orthology, IEA based on Dynll1 (Rno)
- DYRK1A: implicated via orthology, IEA based on Dyrk1a (Rno)
- ECE1: marker via orthology, IEA based on Ece1 (Rno) | marker, IEP PMID:11145756
- EDN1: implicated, IDA PMID:10973842 | marker, IEP PMID:8149524 | marker via orthology, IEA based on Edn1 (Rno)
- EGOT: marker, IEP PMID:27317124
- ENDOG: marker via orthology, IEA based on Endog (Rno)
- ENG: marker via orthology, IEA based on Eng (Rno)
- EP300: implicated, IMP PMID:12724418
- EPO: implicated, IDA PMID:20139114
- ERBB2: marker via orthology, IEA based on Erbb2 (Rno)
- ERBB4: marker via orthology, IEA based on Erbb4 (Rno)
- ESRRA: marker, IEP PMID:21825219
- EYA4: implicated, IAGP PMID:15735644
- EZH2: implicated, IAGP PMID:33779075
- FADS1 (fatty acid desaturase 1): marker via orthology, IEA based on Fads1 (Rno)
- FADS2 (fatty acid desaturase 2): marker via orthology, IEA based on Fads2 (Rno)
- FAS: marker via orthology, IEA based on Fas (Rno) | marker, IEP PMID:9367848
- FASLG: marker via orthology, IEA based on Faslg (Rno)
- FKBP1B: marker via orthology, IEA based on Fkbp1b (Rno)
- FOS: marker via orthology, IEA based on Fos (Rno)
- FOSL1: marker via orthology, IEA based on Fosl1 (Rno)
- FOXC1: marker, IEP PMID:16952980
- FOXC2: marker, IEP PMID:16952980
- FOXO1: marker, IEP PMID:16952980
- FOXP1: marker, IEP PMID:16952980
- FOXP4 (forkhead box P4): marker, IEP PMID:16952980
- FTH1: marker via orthology, IEA based on Fth1 (Rno)
- FTO: marker, IEP PMID:29997116; IEP PMID:33748197
- FXYD1: marker via orthology, IEA based on Fxyd1 (Rno)
- GATM (glycine amidinotransferase): marker, IEP PMID:16820567
- GCH1: marker via orthology, IEA based on Gch1 (Rno)
- GNAQ (G protein subunit alpha q): implicated, IAGP PMID:17720980 | implicated via orthology, IEA based on Gnaq (Mmu)
- GNB1: implicated, IAGP PMID:33779075
- GP6: marker, IEP PMID:27601054
- GRK1 (G protein-coupled receptor kinase 1): implicated via orthology, IEA based on Grk1 (Rno)
- GRK2: marker, IEP PMID:26248277 | marker via orthology, IEA based on Grk2 (Rno)
- GRK3: marker, IEP PMID:22685168
- GRK5 (G protein-coupled receptor kinase 5): marker, IEP PMID:26248277; IEP PMID:22685168
- GRP: marker, IEP PMID:30145817; IEP PMID:1396815
- H19: marker, IEP PMID:27317124
- HAMP: marker, IEP PMID:21080339
- HAVCR1: marker, IEP PMID:23220287 | marker via orthology, IEA based on Havcr1 (Rno)
- HIF1A: marker via orthology, IEA based on Hif1a (Rno)
- HMGB1: implicated via orthology, IEA based on Hmgb1 (Rno) | marker, IEP PMID:23708738
- HMOX1: implicated via orthology, IEA based on Hmox1 (Rno)
- HOTAIR: marker, IEP PMID:27317124
- HOXA11-AS: marker, IEP PMID:27317124
- HP: marker via orthology, IEA based on Hp (Rno)
- HPR (haptoglobin-related protein): marker via orthology, IEA based on Hp (Rno)
- HSF1: marker via orthology, IEA based on Hsf1 (Rno)
- HTR2A: implicated via orthology, IEA based on Htr2a (Rno)
- HTR2B: marker via orthology, IEA based on Htr2b (Rno)
- IGF1: marker via orthology, IEA based on Igf1 (Rno)
- IL10: marker via orthology, IEA based on Il10 (Rno)
- IL17A (interleukin 17A): implicated via orthology, IEA based on Il17a (Rno)
- IL6: marker via orthology, IEA based on Il6 (Rno)
- IL6R: marker via orthology, IEA based on Il6r (Rno)
- INHBA: marker via orthology, IEA based on Inhba (Rno) | marker, IEP PMID:14993131
- IRX1: implicated via orthology, IEA based on Irx1 (Rno)
- KCNE1: marker, IEP PMID:17384445 | marker via orthology, IEA based on Kcne1 (Rno)
- KCNK2: marker via orthology, IEA based on Kcnk2 (Rno)
- LEPR: implicated via orthology, IEA based on Lepr (Rno)
- LGALS3: marker via orthology, IEA based on Lgals3 (Rno)
- LIF: marker via orthology, IEA based on Lif (Rno)
- LTBP2: marker, IEP PMID:22587491 | marker via orthology, IEA based on Ltbp2 (Rno)
- MAS1: marker via orthology, IEA based on Mas1 (Rno)
- MDH2 (malate dehydrogenase 2): implicated via orthology, IEA based on Mdh2 (Rno)
- MED1: implicated via orthology, IEA based on Med1 (Mmu)
- MIR143: marker, IEP PMID:29728596
- MIR145 (microRNA 145): marker via orthology, IEA based on Mir145 (Rno)
- MIR21: marker, IEP PMID:19043405 | implicated via orthology, IEA based on Mir21 (Rno) | marker via orthology, IEA based on Mir21 (Rno)
- MIR210: marker, IEP PMID:33783502
- MIR27A: marker via orthology, IEA based on Mir27a (Rno)
- MIR28: marker via orthology, IEA based on Mir28 (Rno)
- MIR30E: marker via orthology, IEA based on Mir30e (Rno)
- MIR34A: marker via orthology, IEA based on Mir34a (Rno)
- MIR423: marker, IEP PMID:20185794
- MME: marker via orthology, IEA based on Mme (Rno)
- MMP1 (matrix metallopeptidase 1): implicated via orthology, IEA based on Mmp1 (Rno) | implicated, IDA PMID:12892382
- MMP13 (matrix metallopeptidase 13): marker via orthology, IEA based on Mmp13 (Rno)
- MMP14: marker via orthology, IEA based on Mmp14 (Rno)
- MMP2 (matrix metallopeptidase 2): marker via orthology, IEA based on Mmp2 (Rno) | marker, IEP PMID:20606426; IEP PMID:16169329
- MMP3: marker, IEP PMID:20606426
- MMP8: marker via orthology, IEA based on Mmp8 (Rno)
- MMP9: marker via orthology, IEA based on Mmp9 (Rno) | marker, IEP PMID:16952784; IEP PMID:20606426
- MSTN: marker via orthology, IEA based on Mstn (Rno)
- MTOR: marker, IEP PMID:20861467
- MTPN: implicated via orthology, IEA based on Mtpn (Mmu)
- MYH6: marker, IEP PMID:9410916 | marker via orthology, IEA based on Myh6 (Rno)
- MYH7: marker via orthology, IEA based on Myh7 (Rno)
- MYLK (myosin light chain kinase): marker, IEP PMID:20035030
- MYOCD: implicated via orthology, IEA based on Myocd (Rno) | marker, IEP PMID:30971740
- MYOD1: implicated via orthology, IEA based on Myod1 (Rno)
- NCAM1: marker via orthology, IEA based on Ncam1 (Rno)
- NFE2L2: marker via orthology, IEA based on Nfe2l2 (Rno)
- NGFR: marker via orthology, IEA based on Ngfr (Rno)
- NISCH: implicated, IMP PMID:12021582
- NME2: marker, IEP PMID:11121795
- NOS1: marker via orthology, IEA based on Nos1 (Rno)
- NOS1AP: marker via orthology, IEA based on Nos1ap (Rno)
- NOS2: marker via orthology, IEA based on Nos2 (Rno)
- NOS3: marker via orthology, IEA based on Nos3 (Rno)
- NPPA: marker, IEP PMID:23566312; IEP PMID:11421854; IEP PMID:2143809 | implicated via orthology, IEA based on Nppa (Rno)
- NPPB: marker, IEP PMID:17257273; IEP PMID:11421854; IEP PMID:2143809 | marker via orthology, IEA based on Nppb (Rno)
- NPTXR: marker via orthology, IEA based on Nptxr (Rno)
- NPY: marker via orthology, IEA based on Npy (Rno)
- NR3C1: implicated via orthology, IEA based on Nr3c1 (Rno)
- NTM: marker, IEP PMID:26312848
- NTRK2: marker via orthology, IEA based on Ntrk2 (Rno)
- OGT: marker via orthology, IEA based on Ogt (Rno)
- OPA1: marker via orthology, IEA based on Opa1 (Rno) | marker, IEP PMID:19493956
- OPRK1: marker via orthology, IEA based on Oprk1 (Rno)
- P2RX4: marker via orthology, IEA based on P2rx4 (Rno)
- PARP1: implicated via orthology, IEA based on Parp1 (Rno)
- PCGEM1: marker, IEP PMID:27317124
- PDE9A: implicated via orthology, IEA based on Pde9a (Rno) | marker, IEP PMID:33787083
- PDYN: marker via orthology, IEA based on Pdyn (Rno)
- PGF: implicated via orthology, IEA based on Pgf (Rno)
- PHF6: implicated, IAGP PMID:33779075
- PLA2G7: marker, IEP PMID:16952920
- PLCD1: implicated via orthology, IEA based on Plcd1 (Rno)
- PLD2: marker via orthology, IEA based on Pld2 (Rno)
- PLN: implicated via orthology, IEA based on Pln (Rno)
- POSTN: implicated via orthology, IEA based on Postn (Rno) | marker, IEP PMID:16414453
- PPARGC1A: marker via orthology, IEA based on Ppargc1a (Rno) | implicated via orthology, IEA based on Ppargc1a (Mmu)
- PPP1CC: marker via orthology, IEA based on Ppp1cc (Rno)
- PPP2CA: marker, IEP PMID:14567976
- PRKACA (protein kinase cAMP-activated catalytic subunit alpha): implicated, IDA PMID:10830164
- PRKAR2A: implicated, IDA PMID:10830164
- PRKCA: marker via orthology, IEA based on Prkca (Rno)
- PRKCB: marker via orthology, IEA based on Prkcb (Rno)
- PTGIS: implicated via orthology, IEA based on Ptgis (Rno)
- PTH: marker, IEP PMID:21939825
- RAC1: implicated via orthology, IEA based on Rac1 (Rno)
- RAMP2: marker via orthology, IEA based on Ramp2 (Rno)
- RAPGEF3: marker, IEP PMID:18323524
- RBM10: marker via orthology, IEA based on Rbm10 (Rno)
- RBP4: marker, IEP PMID:22785609
- REN: marker, IEP PMID:17526990
- RETN: marker, IEP PMID:22240747
- RMST: marker, IEP PMID:27317124
- RNLS: marker via orthology, IEA based on Rnls (Rno)
- RNY5: marker, IEP PMID:27317124
- RPPH1: marker, IEP PMID:27317124
- RRAD: marker, IEP PMID:18056528
- RYR1: implicated, IDA PMID:29593014
- RYR2: implicated via orthology, IEA based on Ryr2 (Rno)
- SCN5A: marker via orthology, IEA based on Scn5a (Rno)
- SCN8A: marker via orthology, IEA based on Scn8a (Rno)
- SCNN1B: marker via orthology, IEA based on Scnn1b (Rno)
- SCNN1G: marker via orthology, IEA based on Scnn1g (Rno)
- SELP: marker via orthology, IEA based on Selp (Rno)
- SIRT3: marker via orthology, IEA based on Sirt3 (Rno)
- SLC22A5: marker via orthology, IEA based on Slc22a5 (Rno)
- SLC2A4: marker, IEP PMID:18778861
- SLC6A4: implicated, IAGP PMID:17307423
- SLC8A1: marker via orthology, IEA based on Slc8a1 (Rno)
- SLC9A1: implicated, IMP PMID:18776042
- SMC1A: implicated, IAGP PMID:33779075
- SOD2: implicated via orthology, IEA based on Sod2 (Mmu)
- SOX2: implicated via orthology, IEA based on Sox2 (Rno)
- SOX2-OT: marker, IEP PMID:27317124
- SRA1: marker, IEP PMID:27317124
- SRF: marker, IEP PMID:11893590
- SRI: marker via orthology, IEA based on Sri (Rno)
- SRSF2: implicated, IAGP PMID:33779075
- TH: marker via orthology, IEA based on Th (Rno)
- TIMP1: marker via orthology, IEA based on Timp1 (Rno)
- TIMP2: marker via orthology, IEA based on Timp2 (Rno)
- TIMP4: marker via orthology, IEA based on Timp4 (Rno)
- TNF: marker, IEP PMID:11100001 | implicated via orthology, IEA based on Tnf (Mmu), Tnf (Rno) | marker via orthology, IEA based on Tnf (Rno)
- TNFRSF11B: marker via orthology, IEA based on Tnfrsf11b (Rno)
- TNFRSF1B: implicated, IMP PMID:21135513
- TOMM70: implicated via orthology, IEA based on Tomm70 (Rno) | marker, IEP PMID:25022898
- UCN (urocortin): marker, IEP PMID:19808377
- UCN2: marker, IEP PMID:12076554
- UCP2: marker via orthology, IEA based on Ucp2 (Rno)
- UCP3: marker via orthology, IEA based on Ucp3 (Rno)
- UTS2: marker, IEP PMID:12791592; IEP PMID:16364499
- YY1: implicated, IDA PMID:12754214

Shown not to apply (1):
- GNAQ : not implicated, IAGP PMID:17720980

Further genes annotated to more specific terms (40):
ABCC8 ACSL3 ADORA2A ADRA2B ANK2 APOB ATG7 ATP13A3 BMPR2 CAPNS1 CAV1 CCL5 CKB CKM CX3CL1 F2 FBXO32 FGFR2 GAS5 HSPA1A ID1 IL18 IL27 ITGB3 ITPR1
KCNK3 KNG1 MFN1 MFN2 MIR23A NNMT PPA2 PPARG SLC9A3 SMAD9 SOX17 TNFSF4 TRIM63 TRPM4 VIP
